Cell type: Interneuron, Caudal ganglionic eminence
Species: Mus musculus
Database: CellMarker 2.0
Cell Ontology: CL:0000099
Papers: Conserved cell types with divergent features in human versus mouse cortex. Nature 2019 (PMID 31435019)
Tissue: Caudal ganglionic eminence
Condition: normal

Marker genes (1):
- Htr3a (5-hydroxytryptamine (serotonin) receptor 3A): experiment (PMID 31435019)
